Organism: Homo sapiens
Source: DSigDB
Evidence: text mining of abstracts

Genes named with it (12):
- BORA (BORA aurora kinase A activator): PMID 24678061, 23697457, 21378523, 24178902, 20689123
- CDT1 (chromatin licensing and DNA replication factor 1): PMID 23340533, 24423593, 24423593, 22830982, 23221528, 23221528
- CYGB (cytoglobin): PMID 24597510, 23881421, 25010982, 21444768, 24620810, 20501912
- CYP2B6 (cytochrome P450 family 2 subfamily B member 6): PMID 22001938, 22010218, 19818743, 24682508, 21350850, 22530306
- CYP2C8 (cytochrome P450 family 2 subfamily C member 8): PMID 21542297, 20700584, 23394389, 24024018, 23881421, 20473659
- CYP2D7 (cytochrome P450 family 2 subfamily D member 7 (gene/pseudogene)): PMID 23458730, 20501912, 23835282, 23150428, 21868471, 24985704
- DDR2 (discoidin domain receptor tyrosine kinase 2): PMID 21711063, 22055296, 21079459, 22033269, 24348042
- DECR1 (2,4-dienoyl-CoA reductase 1): PMID 22465502, 20201775, 24711855, 22487729, 21655287, 19818743
- HLP (hyperkeratosis lenticularis perstans): PMID 20201775, 21842479, 22208477, 24711855, 22216440, 23665933
- MTR (5-methyltetrahydrofolate-homocysteine methyltransferase): PMID 21476614, 20839238, 25061302, 21704706, 20373255, 24085618
- PPIG (peptidylprolyl isomerase G): PMID 21842479, 22001938, 23897164, 21121944, 24682508, 20378422
- TNF (tumor necrosis factor): PMID 22125445, 22125445, 21655287, 20084375, 21199930

Compound: dextromethorphan
